TSC1-TSC2 complex
Danio rerio, Gene Ontology annotations

A protein complex consisting of at least tumerin and hamartin; its formation may regulate hamartin homomultimer formation. The complex acts as a GTPase activating protein (GAP) for the small GTPase (Rheb), and inhibits the TOR signaling pathway.

Identifier: GO:0033596
Synonyms: tuberin-hamartin complex; tuberous sclerosis complex
Parent terms: is a protein-containing complex; part of cytosol
Aspect: cellular component
Evidence codes: IBA biological aspect of ancestor; IEA electronic annotation; ISS sequence or structural similarity

Genes annotated directly (4):
- tsc1a (TSC complex subunit 1a): part of, IBA
- tbc1d7 (TBC1 domain family, member 7): part of, ISS; IBA
- tsc2 (TSC complex subunit 2): part of, IEA; IBA
- tsc1b (TSC complex subunit 1b): part of, IBA
